# GOBP_PROTEIN_ACTIVATION_CASCADE

Organism: Homo sapiens
Source: MSigDB 2026.2.Hs, GO biological process

protein activation cascade

Members (28):
- APOH (apolipoprotein H)
- F10 (coagulation factor X)
- F11 (coagulation factor XI)
- F12 (coagulation factor XII)
- F13A1 (coagulation factor XIII A chain)
- F13B (coagulation factor XIII B chain)
- F2 (coagulation factor II, thrombin)
- F3 (coagulation factor III, tissue factor)
- F5 (coagulation factor V)
- F7 (coagulation factor VII)
- F8 (coagulation factor VIII)
- F9 (coagulation factor IX)
- FBLN1 (fibulin 1)
- FGA (fibrinogen alpha chain)
- FGB (fibrinogen beta chain)
- FGG (fibrinogen gamma chain)
- FLNA (filamin A)
- FN1 (fibronectin 1)
- GP1BA (glycoprotein Ib platelet subunit alpha)
- GP1BB (glycoprotein Ib platelet subunit beta)
- GP5 (glycoprotein V platelet)
- GP9 (glycoprotein IX platelet)
- HPSE (heparanase)
- KLKB1 (kallikrein B1)
- MVP (major vault protein)
- RASAL2 (RAS protein activator like 2)
- THBD (thrombomodulin)
- THBS1 (thrombospondin 1)

Exact source: GO:0072376
